growth cone
Macaca mulatta, Gene Ontology annotations

The migrating motile tip of a growing neuron projection, where actin accumulates, and the actin cytoskeleton is the most dynamic.

Identifier: GO:0030426
Parent terms: is a site of polarized growth; part of distal axon
Child terms with annotated genes: growth cone membrane (6); dendritic growth cone (4); axonal growth cone (14)
Aspect: cellular component
Evidence codes: IBA biological aspect of ancestor; IEA electronic annotation; ISS sequence or structural similarity

Genes annotated directly (11):
- CBARP (CACN subunit beta associated regulatory protein): colocalizes with, IEA
- CD2AP (CD2 associated protein): is active in, IEA
- CDK5R1 (cyclin dependent kinase 5 regulatory subunit 1): is active in, IBA
- CDK5R2 (cyclin dependent kinase 5 regulatory subunit 2): is active in, IBA
- CXADR (CXADR Ig-like cell adhesion molecule): located in, ISS
- DPYSL3 (dihydropyrimidinase like 3): located in, IEA; ISS
- FKBP15 (FKBP prolyl isomerase family member 15): is active in, IBA | located in, IEA
- FSCN1 (fascin actin-bundling protein 1): is active in, IBA | located in, IEA
- FSCN3 (fascin actin-bundling protein 3): is active in, IBA
- STMN2 (stathmin 2): is active in, IBA | located in, IEA
- THY1 (Thy-1 cell surface antigen): located in, ISS

Genes annotated directly: located in, IEA (61):
ABITRAM, APBB1, APP, C15H9orf78, CDK5, CIB1, CNR1, COPA, COPG2, CRMP1, CRTAC1, CYTH2, DBN1, DCTN2, DVL1, ELAVL4, EPS8, EXOC3, EXOC8, FMR1, FRMD7, GSK3B, IGF2BP1, INPP5J, KIF21A,
KIF21B, L1CAM, LRIG2, LRRK2, LRRTM1, MAP3K12, MAPK8IP3, MYH10, MYH14, MYO9A, NDRG2, NGEF, NGFR, NRSN1, OTX2, PALLD, PSEN1, PTPRS, RAC3, RASGRF1, RTN4R, SETX, SHTN1, SIRT2, SNCA,
SYAP1, TENM2, TLR9, TOR1A, TUBB3, UNC5C, USP9X, WDR47, WHRN, ZNF804A, ZPR1

Further genes annotated to more specific terms (15):
- HSP90AA1 (heat shock protein 90 alpha family class A member 1)
- EXOC7 (exocyst complex component 7)
- ZFYVE27 (zinc finger FYVE-type containing 27)
- GPM6A (glycoprotein M6A)
- LAMP5 (lysosomal associated membrane protein family member 5)
- C9orf72 (C9orf72-SMCR8 complex subunit)
- TRPV2 (transient receptor potential cation channel subfamily V member 2)
- GAP43 (growth associated protein 43)
- SCN11A (sodium voltage-gated channel alpha subunit 11)
- KIF5C (kinesin family member 5C)
- EXOC4 (exocyst complex component 4)
- FLRT3 (fibronectin leucine rich transmembrane protein 3)
- HSP90AB1 (heat shock protein 90 alpha family class B member 1)
- COBL (cordon-bleu WH2 repeat protein)
- TAOK2 (TAO kinase 2)
